Organism: Homo sapiens
Source: Gene Ontology annotations
Aspect: biological process
Evidence codes: IBA biological aspect of ancestor; IDA direct assay; IEA electronic annotation

Genes annotated directly (4):
- ADSS1 (adenylosuccinate synthase 1): involved in, IBA
- ADSS2 (adenylosuccinate synthase 2): involved in, IBA; IEA
- HPRT1 (hypoxanthine phosphoribosyltransferase 1): involved in, IDA PMID:19527031
- NT5C2 (5'-nucleotidase, cytosolic II): involved in, IDA PMID:10092873; IDA PMID:1659319; IDA PMID:9371705; IBA

Further genes annotated to more specific terms (14):
ADSL, AMPD1, AMPD2, AMPD3, APRT, ATIC, GART, NT5C, NT5C1A, PAICS, PFAS, PNP, PPAT, XDH

GO term: IMP metabolic process
The chemical reactions and pathways involving IMP, inosine monophosphate.
Identifier: GO:0046040
Synonyms: IMP metabolism
Parent terms: is a purine ribonucleotide metabolic process; is a purine ribonucleoside monophosphate metabolic process
Child terms with annotated genes: IMP biosynthetic process (11); IMP catabolic process (5)
